# viable spherical vegetative cell

Organism: Schizosaccharomyces pombe
Source: PomBase single-locus phenotype annotations

A cell morphology phenotype in which a vegetatively growing cell is viable, and shaped in the form of a sphere.

Genes whose perturbation gives this phenotype (13):
- sts5 (Dis3L2-like 3'-5'-exoribonuclease): mok2- (unknown, Not assayed or wild type, microscopy) PMID:10087262; orb4- (unknown, Not assayed or wild type, microscopy) PMID:8187760
- for3 (formin For3): for3delta (deletion, microscopy) PMID:15184402
- nak1 (PAK-like kinase Nak1): orb3-167 (nucleotide_mutation, Not assayed or wild type, microscopy) PMID:8187760; orb3-167 (nucleotide_mutation, Not assayed or wild type, microscopy) PMID:8522609
- cdc42 (Rho family GTPase Cdc42): cdc42-G12V (amino_acid_mutation, Not assayed or wild type, microscopy) PMID:11453249
- ppa2 (serine/threonine protein phosphatase PP2A catalytic subunit Ppa2): ppa2delta (deletion, microscopy) PMID:22267499
- pab1 (serine/threonine protein phosphatase PP2A regulatory subunit B-55 Pab1): pab1-4 (unknown, Not assayed or wild type, microscopy) PMID:20876564
- orb6 (serine/threonine protein kinase Orb6): orb6-25 (unknown, Not assayed or wild type, microscopy) PMID:25422470; orb6-25 (unknown, Not assayed or wild type, microscopy) PMID:9636183; orb6-25 (unknown, Not assayed or wild type, microscopy) PMID:8522609
- cwg2 (geranylgeranyltransferase type 1 beta subunit Cwg2): orb7- (unknown, Not assayed or wild type, microscopy) PMID:8522609
- ags1 (cell wall alpha-1,3-glucan synthase Ags1): mok1-664 (amino_acid_mutation, Not assayed or wild type, microscopy) PMID:10087262
- scd1 (RhoGEF Scd1): ral1- (unknown, Not assayed or wild type, microscopy) PMID:8187760; scd1delta (deletion, cell growth assay) PMID:29930085
- ypa2 (serine/threonine-protein phosphatase 2A activator 2): ypa2delta (deletion, microscopy) PMID:22267499
- shk1 (PAK-like kinase Shk1): shk1-K415R (amino_acid_mutation, Not assayed or wild type, microscopy) PMID:11972773; orb2-34 (unknown, Not assayed or wild type, microscopy) PMID:8187760; orb2-34 (unknown, Not assayed or wild type, microscopy) PMID:8522609
- bgs4 (cell wall and secondary septum 1,6 branched 1,3-beta-glucan synthase catalytic subunit Bgs4): orb11- (unknown, Not assayed or wild type, microscopy) PMID:8522609

Identifier: FYPO:0004103
Synonyms: spherical viable cell; viable spherical cell; viable spherical cell during vegetative growth
Parent terms: is a spherical vegetative cell; is a viable spheroid vegetative cell
